GO term: transcription elongation by RNA polymerase II
Species: Rattus norvegicus
Database: Gene Ontology annotations
Description: The extension of an RNA molecule after transcription pausing and promoter clearance at an RNA polymerase II promoter by the addition of ribonucleotides catalyzed by RNA polymerase II.
Identifier: GO:0006368
Synonyms: RNA elongation from Pol II promoter; transcription elongation by RNA polymerase II promoter; transcription elongation from RNA polymerase II promoter
Parent terms: is a DNA-templated transcription elongation; part of transcription by RNA polymerase II
Child terms with annotated genes: transcription elongation-coupled chromatin remodeling (18)
Aspect: biological process
Evidence codes: IBA biological aspect of ancestor; IDA direct assay; IEA electronic annotation; ISO sequence orthology; ISS sequence or structural similarity

Genes annotated directly (11):
- Supt4h1 (SPT4 homolog, DSIF elongation factor subunit): involved in, IBA; ISO
- Cdc73 (cell division cycle 73): involved in, IEA; ISS; ISO
- Eloa (elongin A): involved in, IDA PMID:8896449; IEA
- Leo1 (LEO1 component of Paf1/RNA polymerase II complex): involved in, IEA; ISS; IBA; ISO
- Tcea1 (transcription elongation factor A1): involved in, IEA; IBA; ISO
- Gtf2f2 (general transcription factor IIF subunit 2): involved in, IDA PMID:7929273; IEA; ISO
- Paf1 (PAF1 component of Paf1/RNA polymerase II complex): involved in, IEA; ISS; ISO
- Ctr9 (CTR9 component of Paf1/RNA polymerase II complex): involved in, IBA; IEA; ISO
- Skic8 (SKI8 subunit of superkiller complex): involved in, ISS; ISO
- Cdk9 (cyclin-dependent kinase 9): involved in, IBA; ISO
- Sox10 (SRY-box transcription factor 10): involved in, IDA PMID:25524031

Genes annotated directly: involved in, IEA; ISO (38):
Polr2j, Polr2m, LOC134483256, Supt5h, Polr2b, Polr2e, LOC134483481, LOC134483257, LOC134483577, LOC134483254, LOC134483601, LOC134483184, LOC134483125, LOC134483182, LOC134483124, Rtf1, LOC134483598, LOC134483149, LOC134483489, LOC134483586, LOC134483230, LOC134483117, LOC134483148, LOC134483171, LOC134483213,
Setd2, LOC134483161, Polr2d, Polr2i, Supt6h, Gtf2f1, LOC134483147, Polr2f, Polr2c, Ell3, Rad54l2, LOC134483490, LOC134483217

Genes annotated directly: involved in, IBA (5):
Tceanc2 ENSRNOG00000068353 Tceanc Pcid2 Elof1

Genes annotated directly: involved in, IEA (11):
- Ell (elongation factor for RNA polymerase II)
- Ell2 (elongation factor for RNA polymerase II 2)
- Ell2l1 (elongation factor for RNA polymerase II 2 like 1)
- Elob (elongin B)
- Elobl3 (elongin B like 3)
- Elobl7 (elongin B like 7)
- Elobl9 (elongin B like 9)
- ENSRNOG00000066836
- Eny2 (ENY2, transcription and export complex 2 subunit)
- LOC134479390 (uncharacterized LOC134479390)
- LOC134480734 (elongin-B-like)

Genes annotated directly: involved in, IEA; IBA (4):
Eaf2 Eaf1 Tcea2 Tcea3

Genes annotated directly: involved in, ISO (7):
Adrm1, Polr2g, LOC120098305, Polr2h, Polr2a, Polr2l, Polr2k

Further genes annotated to more specific terms (14):
- Asf1a (anti-silencing function 1A histone chaperone)
- Asf1b (anti-silencing function 1B histone chaperone)
- Brd2 (bromodomain containing 2)
- Brd3 (bromodomain containing 3)
- Epop (elongin BC and polycomb repressive complex 2 associated protein)
- Glyr1 (glyoxylate reductase 1 homolog)
- Hira (histone cell cycle regulator)
- Iws1 (interacts with SUPT6H, CTD assembly factor 1)
- Sart3 (spliceosome associated factor 3, U4/U6 recycling protein)
- Ssrp1 (structure specific recognition protein 1)
- Supt16h (SPT16 homolog, facilitates chromatin remodeling subunit)
- Usp15 (ubiquitin specific peptidase 15)
- Usp7 (ubiquitin specific peptidase 7)
- Zmynd11 (zinc finger, MYND-type containing 11)
